# autosomal dominant limb-girdle muscular dystrophy type 1

Organism: Xenopus tropicalis
Source: Alliance of Genome Resources disease annotations
Evidence codes: IEA electronic annotation

An autosomal dominant limb-girdle muscular dystrophy that has material basis in heterozygous mutation in the DNAJB6 gene on chromosome 7q36.

Associated genes (6):
- dnajb1 (DnaJ heat shock protein family (Hsp40) member B1): implicated via orthology, IEA based on SIS1 (Sce)
- dnajb13 (DnaJ heat shock protein family (Hsp40) member B13): implicated via orthology, IEA based on SIS1 (Sce)
- dnajb2 (DnaJ heat shock protein family (Hsp40) member B2): implicated via orthology, IEA based on mrj (Dme)
- dnajb4 (DnaJ heat shock protein family (Hsp40) member B4): implicated via orthology, IEA based on SIS1 (Sce)
- dnajb5 (DnaJ heat shock protein family (Hsp40) member B5): implicated via orthology, IEA based on SIS1 (Sce)
- dnajb6 (DnaJ heat shock protein family (Hsp40) member B6): implicated via orthology, IEA based on DNAJB6 (Hsa), mrj (Dme)

Identifier: DOID:0110305
Synonyms: autosomal dominant limb-girdle muscular dystrophy 1; AUTOSOMAL DOMINANT LIMB-GIRDLE MUSCULAR DYSTROPHY TYPE 1D (DNAJB6); autosomal dominant limb-girdle muscular dystrophy type 1E; LGMD1D; LGMD1E; LGMDD1
Parent terms: is a autosomal dominant limb-girdle muscular dystrophy
